Relations of Homo sapiens GABARAPL1 in MSigDB transcription factor motif sets, through Pathway Commons

GABARAPL1 has its expression controlled by ATF3; BACH1; BACH2; ESRRA; FOXA1; FOXF2; FOXJ1; FOXO4; JUN; MAFG; NFE2; NFE2L1; RORA; SF1; SP1; SRY.